Organism: Mus musculus
Source: MSigDB 2026.2.Mm, Mammalian Phenotype Ontology

Members (15):
Bace1, Dst, Egr3, Elp1, Erbb2, Etv1, Gdnf, Gfra1, Ngfr, Nrg1, Ntf3, Ntrk1, Ret, Runx3, Shc1

Set: MP_ABNORMAL_SKELETAL_MUSCLE_MECHANORECEPTOR_MORPHOLOGY
any structural anomaly of the receptors that respond to mechanical pressure or distortion in the skeletal muscle
Exact source: MP:0000990
